Organism: Gallus gallus
Source: Gene Ontology annotations
Aspect: biological process
Evidence codes: IBA biological aspect of ancestor; IEA electronic annotation; ISS sequence or structural similarity

Genes annotated directly (3):
- A0A8V1AGZ7: involved in, IBA; IEA
- RELL1 (RELT like 1): involved in, IEA; IBA; ISS
- RELL2 (RELT like 2): involved in, IEA; IBA

Genes annotated directly: involved in, IEA (8):
MFHAS1, HAND2, BMP2, STK39, GDF6, MAP3K4, ZC3H12A, BMP4

GO term: positive regulation of p38MAPK cascade
Any process that activates or increases the frequency, rate or extent of p38MAPK cascade.
Identifier: GO:1900745
Synonyms: activation of p38 cascade; activation of p38 MAPK cascade; positive regulation of p38 cascade; positive regulation of p38 MAPK cascade; up regulation of p38 cascade; up regulation of p38 MAPK cascade
Parent terms: is a positive regulation of MAPK cascade; is a regulation of p38MAPK cascade
Regulates: positively regulates p38MAPK cascade
